Organism: Macaca mulatta
Source: Gene Ontology annotations
Aspect: biological process
Evidence codes: IEA electronic annotation

Genes annotated directly (1):
- KLRK1 (killer cell lectin like receptor K1): involved in, IEA

GO term: negative regulation of natural killer cell chemotaxis
Any process that stops, prevents or reduces the frequency, rate or extent of natural killer cell chemotaxis.
Identifier: GO:2000502
Parent terms: is a negative regulation of lymphocyte chemotaxis; is a regulation of natural killer cell chemotaxis
Regulates: negatively regulates natural killer cell chemotaxis
